# alpha-helical insertion pathway of mitochondrial protein import

Organism: Homo sapiens
Source: Rat Genome Database Pathway Ontology annotations
Evidence codes: TAS traceable author statement

The mitochondrial protein import thereby alpha-helical proteins of the outer mitochondrial membrane are sorted and assembled.

Genes annotated directly (1):
- TOMM70 (translocase of outer mitochondrial membrane 70): TAS PMID:25633533

Identifier: PW:0002141
Parent terms: is a mitochondrial protein import pathway
